Organism: Macaca mulatta
Source: Gene Ontology annotations
Aspect: molecular function
Evidence codes: IBA biological aspect of ancestor; IEA electronic annotation

Genes annotated directly (5):
- BLM (BLM RecQ like helicase): enables, IEA
- MEN1 (menin 1): enables, IBA; IEA
- RAD18 (RAD18 E3 ubiquitin protein ligase): enables, IEA
- TIPIN (TIMELESS interacting protein): enables, IBA
- WRN (WRN RecQ like helicase): enables, IEA

GO term: Y-form DNA binding
Binding to a DNA segment shaped like a Y. This shape occurs when DNA contains a region of paired double-stranded DNA on one end and a region of unpaired DNA strands on the opposite end.
Identifier: GO:0000403
Synonyms: splayed Y-form DNA binding
Parent terms: is a DNA secondary structure binding
